M16.2 Protein synthesis
Homo sapiens, BloodGen3 blood transcription modules

Module aggregate: A32
Method: co-expression across 16 blood transcriptome conditions

Genes (161):
ABCC10, ABHD2, ABHD4, ADAM15, ADI1, AGO3, AGTPBP1, AMPD3, ANKRD50, AP5Z1, ARHGEF11, ARNT, ASB6, BCORL1, BNIPL, BTD, C2orf76, CCZ1B, CDK14, CDKN2B, CEP164, CES1, CLIC4, CYB5D1, DAPK3,
DCTN1, DOK3, DPH3, DYNC1LI1, EPDR1, EPHB4, EVA1B, EXT2, FAM219A, FAM89A, FLNA, FRS3, GALNS, GLYCTK, GOLPH3L, GYS1, HNMT, ITSN1, KAT5, KCNK6, KLF11, KLHL18, KPNA2, LAPTM4B, LGALS9,
LILRB4, LOC158830, LOC284837, LOC644677, LOC649422, LOC729764, LOC81691, LRMDA, LUC7L2, HS.12876, HS.240801, HS.293676, HS.336370, HS.535044, HS.548831, MAP6D1, MAPK1, MB21D2, MED15, MFSD12, MSL2, MTRF1L, MVB12B, NBN, NCEH1, NCKAP5L, NFKB2, NFYB, NIT1, NRM,
NUDT16, PAPSS2, PCBD1, PCIF1, PDGFC, PHAF1, PHF12, PHF20L1, PIK3C3, PIP4K2C, POLE, POLR2J, PPFIA1, PRKAR1A, PSRC1, PTPRE, RAB11FIP4, RABGEF1, RGL1, RICTOR, RLF, RNF146, RNPEPL1, ROCK1, RPS6KC1,
RRM2B, RSPH3, SAMSN1, SAP18, SAP30BP, SELENON, SERINC3, SFXN5, SIN3B, SIRT2, SLC25A13, SLC25A16, SLC25A29, SLC30A1, SLC35F5, SLC39A8, SLC4A1AP, SLC6A12, SLCO3A1, SMAD2, SNAI3, SNTB2, SNX8, SOAT1, SPHAR,
SPIRE1, SREBF1, STARD8, STK11, STK38L, SUPT6H, SWT1, TAOK2, TBC1D25, TBC1D3B, TBC1D3G, TJP2, TK2, TMEM234, TMEM51, TNFRSF8, TOP1, TRAPPC6B, TRIP6, TTYH2, TXNL4B, UBE2B, USP25, WASHC4, ZCCHC24,
ZMAT5, ZNF230, ZNF282, ZNF446, ZNF580, ZNF785
